# 1st branchial membrane endoderm

Organism: Mus musculus
Source: Alliance of Genome Resources curated wild-type expression
Aspect: anatomical structure

Genes expressed here (2):
- Cd44 (CD44 antigen): (TS15, immunohistochemistry) PMID:7507029
- Tgfb2 (transforming growth factor, beta 2): (TS15, RNA in situ) PMID:7687212

Identifier: EMAPA:16123
Parent terms: is a branchial arch endoderm; part of 1st branchial membrane
